abnormal neurocranium morphology
Mus musculus, Mouse Genome Informatics, Mammalian Phenotype annotations of single-gene genotypes

any structural anomaly of the bones of the skull enclosing the brain

Identifier: MP:0000074
Synonyms: abnormal calvaria morphology; abnormal cranial vault morphology
Parent terms: is a abnormal cranium morphology
Child terms with annotated genes: absent neurocranium (12); abnormal interparietal bone morphology (50); abnormal fontanelle morphology (26); abnormal sphenoid bone morphology (98); abnormal frontal bone morphology (86); abnormal parietal bone morphology (66); abnormal zygomatic arch morphology (15); abnormal occipital bone morphology (96); abnormal temporal bone morphology (70); abnormal interfrontal bone morphology (6); thick neurocranium (9); thin neurocranium (18); small neurocranium (5); enlarged neurocranium (6)

Genes whose perturbation gives this phenotype (87):
- Alx4 (aristaless-like homeobox 4): Alx4<Lst-2J>/Alx4<Lst-2J> PMID:25673119
- Amer1 (APC membrane recruitment 1): Amer1<tm1.2Nbar>/Y PMID:21571217
- Anxa1 (annexin A1): Anxa1<tm1Rjf>/Anxa1<tm1Rjf> PMID:17405164
- Apaf1 (apoptotic peptidase activating factor 1): Apaf1<fog>/Apaf1<fog> PMID:9216040
- Arid5b (AT-rich interaction domain 5B): Arid5b<Gt(ROSA)75Sor>/Arid5b<Gt(ROSA)75Sor> PMID:17143286
- Atf4 (activating transcription factor 4): Atf4<tm1Tow>/Atf4<tm1Tow> PMID:15109498
- Axin2 (axin 2): Axin2<tm1Wbm>/Axin2<tm1Wbm> PMID:15790973
- B3glct (beta-3-glucosyltransferase): B3glct<tm1.2Nari>/B3glct<tm1.2Nari> PMID:31600785
- bh (brain hernia): bh/bh
- Br (brachyrrhine): Br/Br<+> PMID:8379293
- Braf (B-Raf proto-oncogene, serine/threonine kinase): Braf<tm1Bbd>/Braf<+> PMID:21383153
- Cbfb (core binding factor beta): Cbfb<tm2.1Spe>/Cbfb<tm2.1Spe> PMID:16940420; Cbfb<tm1Spe>/Cbfb<tm2.1Spe> PMID:16940420
- Ccd (cleidocranial dysplasia): Ccd/Ccd<+> PMID:8270769
- Cited2 (Cbp/p300-interacting transactivator, with Glu/Asp-rich carboxy-terminal domain, 2): Cited2<tm1Jpmb>/Cited2<tm1Jpmb> PMID:11823447
- Col1a1 (collagen, type I, alpha 1): Col1a1<tm1Jae>/Col1a1<tm1Jae> PMID:11032854; Col1a1<tm1Jcm>/Col1a1<+> PMID:10608859; Col1a1<tm1.1Jcm>/Col1a1<+> PMID:10608859
- Col2a1 (collagen, type II, alpha 1): Col2a1<Dmm>/Col2a1<Dmm> PMID:7276808
- crn (cranioschisis): crn/crn
- Csgalnact1 (chondroitin sulfate N-acetylgalactosaminyltransferase 1): Csgalnact1<tm1.1Migar>/Csgalnact1<tm1.1Migar> PMID:30459452
- Ctsk (cathepsin K): Ctsk<tm1Ypl>/Ctsk<tm1Ypl> PMID:17210673
- Ddr2 (discoidin domain receptor family, member 2): Ddr2<tm1Kln>/Ddr2<tm1Kln> PMID:17658952
- Disp1 (dispatched RND transporter family member 1): Disp1<icb>/Disp1<tm1Amc> PMID:15269168
- Dlx5 (distal-less homeobox 5): Dlx5<tm1Jlr>/Dlx5<tm1Jlr> PMID:10433912; Dlx5/Dlx6<tm1Levi>/Dlx5/Dlx6<tm1Levi> PMID:12434331; Dlx5<tm1Levi>/Dlx5<tm1Levi> PMID:10433909
- Dlx6 (distal-less homeobox 6): Dlx5/Dlx6<tm1Levi>/Dlx5/Dlx6<tm1Levi> PMID:12434331
- Dnm3os (dynamin 3, opposite strand): Dnm3os<tm1Tkk>/Dnm3os<tm1Tkk> PMID:18985749
- E2f5 (E2F transcription factor 5): E2f5<tm1Dli>/E2f5<tm1Dli> PMID:9553039
- Fgf18 (fibroblast growth factor 18): Fgf18<tm1Dor>/Fgf18<tm1Dor> PMID:11937493
- Fgfr2 (fibroblast growth factor receptor 2): Fgfr2<tm2.3Dsn>/Fgfr2<+> PMID:11274405
- Fgfr3 (fibroblast growth factor receptor 3): Fgfr3<tm1.1Aomw>/Fgfr3<+> PMID:19086028; Fgfr3<tm1.1Aomw>/Fgfr3<tm1.1Aomw> PMID:19086028; Fgfr3<tm1.1(FGFR3*)Ytc>/Fgfr3<tm1.1(FGFR3*)Ytc> PMID:28230213; 1 more
- Fgfrl1 (fibroblast growth factor receptor-like 1): Fgfrl1<tm1True>/Fgfrl1<tm1True> PMID:25126760; Fgfrl1<tm1.1Ptew>/Fgfrl1<tm1.1Ptew> PMID:19383940
- Flnb (filamin, beta): Flnb<tm1Vshn>/Flnb<tm1Vshn> PMID:17510210
- Foxc1 (forkhead box C1): Foxc1<ch>/Foxc1<ch>
- Foxi3 (forkhead box I3): Foxi3<em1Ybz>/Foxi3<em1Ybz> PMID:37041148
- Foxn3 (forkhead box N3): Foxn3<Gt(XE749)Byg>/Foxn3<Gt(XE749)Byg> PMID:20691664
- Gas1 (growth arrest specific 1): Gas1<tm1Fan>/Gas1<tm1Fan> PMID:17525797
- Gja1 (gap junction protein, alpha 1): Gja1<tm1Kdr>/Gja1<tm1Kdr> PMID:11076975
- Gli3 (GLI-Kruppel family member GLI3): Gli3<Xt-J>/Gli3<Xt-J> PMID:20570969; Gli3<Xt>/Gli3<Xt> PMID:6049666
- Gusb (glucuronidase, beta): Gusb<tm4Sly>/Gusb<tm4Sly> PMID:12700165
- Hectd1 (HECT domain E3 ubiquitin protein ligase 1): Hectd1<opm>/Hectd1<opm> PMID:17442300; Hectd1<Gt(XC266)Byg>/Hectd1<Gt(XC266)Byg> PMID:17442300
- Ids (iduronate 2-sulfatase): Ids<tm1Muen>/Y PMID:17876721
- Ifitm5 (interferon induced transmembrane protein 5): Ifitm5<em1Pmof>/Ifitm5<+> PMID:29174564
- Itgb1bp1 (integrin beta 1 binding protein 1): Itgb1bp1<tm1Ref>/Itgb1bp1<tm1Ref> PMID:17567669
- kkt (kyphoscoliosis kinked tail): kkt/kkt PMID:10656775
- Lmna (lamin A): Lmna<Dhe>/Lmna<Dhe> PMID:20376364; Lmna<Dhe>/Lmna<+> PMID:20376364
- Ltbp3 (latent transforming growth factor beta binding protein 3): Ltbp3<tm1Bdvc>/Ltbp3<tm1Bdvc> PMID:11790802
- Memo1 (mediator of cell motility 1): Memo1<m1Will>/Memo1<m1Will> PMID:26746790
- Mmp14 (matrix metallopeptidase 14 (membrane-inserted)): Mmp14<tm1Hbh>/Mmp14<tm1Hbh> PMID:10520996; Mmp14<tm1Ktry>/Mmp14<tm1Ktry> PMID:10737763
- Mnt (max binding protein): Mnt<tm1.1Awb>/Mnt<tm1.1Awb> PMID:15028671
- Msi1 (musashi RNA-binding protein 1): Msi1<tm1Okn>/Msi1<tm1Okn> PMID:12407178
- Msx2 (msh homeobox 2): Msx2<tm1Rilm>/Msx2<tm1Rilm> PMID:10742104
- Naa10 (N(alpha)-acetyltransferase 10, NatA catalytic subunit): Naa10<tm1Jprk>/Naa10<tm1Jprk> PMID:25376646
- Nell1 (NEL-like 1): Nell1<l7R6-6R>/Nell1<l7R6-6R> PMID:16537572
- Nipbl (NIPBL cohesin loading factor): Nipbl<Gt(RRS564)Byg>/Nipbl<+> PMID:19763162; Nipbl<tm1.2Hpt>/Nipbl<+> PMID:24700590
- Nkx3-2 (NK3 homeobox 2): Nkx3-2<tm1.1Tlu>/Nkx3-2<tm1.1Tlu> PMID:10572046; Nkx3-2<tm1Tlu>/Nkx3-2<tm1Tlu> PMID:10572046
- Pex11b (peroxisomal biogenesis factor 11 beta): Pex11b<tm1Sjg>/Pex11b<tm1Sjg> PMID:12024045
- Pex2 (peroxisomal biogenesis factor 2): Pex2<tm1Plf>/Pex2<tm1Plf> PMID:9382874
- Ppib (peptidylprolyl isomerase B): Ppib<Gt(RST139)Byg>/Ppib<Gt(RST139)Byg> PMID:24968150
- Prkra (protein kinase, interferon inducible double stranded RNA dependent activator): Prkra<tm1Gcs>/Prkra<tm1Gcs> PMID:22194846
- Psen1 (presenilin 1): Psen1<tm1Bdes>/Psen1<tm1Bdes> PMID:10421573
- Psip1 (PC4 and SFRS1 interacting protein 1): Psip1<Gt(betageo)1Hgs>/Psip1<Gt(betageo)1Hgs> PMID:16980622
- Ptch1 (patched 1): Ptch1<dl>/Ptch1<tm1Mps> PMID:23897749
- Pth1r (parathyroid hormone 1 receptor): Pth1r<tm1Hmk>/Pth1r<tm1Hmk> PMID:8662561
- Ptpn9 (protein tyrosine phosphatase, non-receptor type 9): Ptpn9<tm1Dny>/Ptpn9<tm1Dny> PMID:16330817
- Rgsc576: Rgsc576/Rgsc576<+>
- Runx2 (runt related transcription factor 2): Runx2<tm1Kish>/Runx2<tm1Kish> PMID:10593408; Runx2<tm1Kish>/Runx2<+> PMID:17786208; Runx2<tm1Jals>/Runx2<tm1Jals> PMID:19028669; 2 more
- Ryk (receptor-like tyrosine kinase): Ryk<tm1Stac>/Ryk<tm1Stac> PMID:10932185
- Samd1 (sterile alpha motif domain containing 1): Samd1<tm1Pfi>/Samd1<tm1Pfi> PMID:36810619
- sc (screwtail): sc/sc
- Sc5d (sterol-C5-desaturase): Sc5d<tm1Fdp>/Sc5d<tm1Fdp> PMID:12812989
- Sf3b4 (splicing factor 3b, subunit 4): Sf3b4<em1Mce>/Sf3b4<+> PMID:31900962
- Sgpl1 (sphingosine phosphate lyase 1): Sgpl1<Gt(ROSA)78Sor>/Sgpl1<Gt(ROSA)78Sor> PMID:17143286
- Sh3bp2 (SH3-domain binding protein 2): Sh3bp2<tm1Bjro>/Sh3bp2<tm1Bjro> PMID:17218256
- Sh3pxd2b (SH3 and PX domains 2B): Sh3pxd2b<Gt(GST_1527_E5)Lex>/Sh3pxd2b<Gt(GST_1527_E5)Lex> PMID:20137777
- Shh (sonic hedgehog signaling molecule): Shh<Dsh>/Shh<+> PMID:8270769
- Ski (ski proto-oncogene): Ski<tm1Cco>/Ski<tm1Cco> PMID:9284043
- Slc10a7 (solute carrier family 10 (sodium/bile acid cotransporter family), member 7): Slc10a7<tm1a(EUCOMM)Hmgu>/Slc10a7<tm1a(EUCOMM)Hmgu> PMID:30082715
- Sox5 (SRY (sex determining region Y)-box 5): Sox5<tm1Vlf>/Sox5<tm1Vlf> PMID:11702786
- Spry2 (sprouty RTK signaling antagonist 2): Spry2<tm1.1Mrt>/Spry2<tm1.1Mrt> PMID:34423857
- Suco (SUN domain containing ossification factor): Suco<Gt(KST050)Byg>/Suco<Gt(KST050)Byg> PMID:20440000
- Tacc3 (transforming, acidic coiled-coil containing protein 3): Tacc3<tm1Tno>/Tacc3<tm1Tno> PMID:17359303
- Tbx15 (T-box 15): Tbx15<tm1Akis>/Tbx15<tm1Akis> PMID:15652702
- Tcof1 (treacle ribosome biogenesis factor 1): Tcof1<tm1Mjd>/Tcof1<+> PMID:10888597; Tcof1<tm1Mjd>/Tcof1<+> PMID:16938878
- Tfap2a (transcription factor AP-2, alpha): Tfap2a<tm1Will>/Tfap2a<tm1Will> PMID:8622766; Tfap2a<tm1Jae>/Tfap2a<+> PMID:11967920
- Tgfb2 (transforming growth factor, beta 2): Tgfb2<tm1Doe>/Tgfb2<tm1Doe> PMID:9217007
- Tiparp (TCDD-inducible poly(ADP-ribose) polymerase): Tiparp<Gt(ROSA)79Sor>/Tiparp<Gt(ROSA)79Sor> PMID:17143286
- Tnfsf11 (tumor necrosis factor (ligand) superfamily, member 11): Tnfsf11<tm1Pngr>/Tnfsf11<tm1Pngr> PMID:9950424
- Zfand5 (zinc finger, AN1-type domain 5): Zfand5<Gt(ROSA)72Sor>/Zfand5<Gt(ROSA)72Sor> PMID:17143286
- Zic3 (zinc finger protein of the cerebellum 3): Zic3<Bn>/Zic3<Bn> PMID:1018005

Further genes annotated to more specific terms (201):
Actn4, Adamts3, Adcy9, Alkbh1, Alpl, Alx1, Ank, Ankrd11, Arl6, Asap1, Atr, Baiap2, Baz1b, Bex3, Bey, Bmp1, Bmp4, Bmp7, Bmper, Bnc2, Brd2, Cachd1, Cacna1s, Cbx2, Ccp110,
Cdon, Cdx1, Cebpb, Cfap206, Chd7, Chrd, Chtop, Chuk, Cirsr, Coro1c, Cpap, Crebbp, Crkl, Crsl, Csf1, Csrnp1, D930028M14Rik, Dbf, Dbn1, Dhx35, Dkk1, Dlx2, Dmrt2, Dnmt3b, Dyrk2,
Ece1, Ednra, Efnb1, Enpp1, Evc, Eya1, Far, Fbln1, Fgf9, Fgfr1, Fign, Fkrp, Foxc2, Foxf2, Foxi1, Gas2l2, Gbx2, Gli2, Gm5544, Gsc, Gt(ROSA)26Sor, Gtf2ird1, Gy, H13, Hcfc1,
Hdac8, Hhat, Hmgxb3, Hmx1, Hoxa1, Hoxa2, Hoxd1, Hoxd3, Hoxd4, Hras, Hspg2, Hyal2, Hydin, Ibsp, Idua, Ift140, Ift56, Igf1r, Irf6, Kat6b, Kl, Kptn, Lama2, Lama5, Lmo4,
Lmx1a, Lmx1b, Lrp4, Lrp5, Lrp6, Ltap1, Ltbp1, Lztr1, Mafb, Mbtd1, Mir140, Mks1, Mn1, Morc2a, Msx1, Ndst1, Nedd4, Nog, Nosip, Npr2, Nsun2, Nxn, Otx1, Otx2, Pax3,
Pax8, Pax9, Pbx1, Pcgf2, Pdgfra, Pfas, Pgap1, Phc1, Phex, Pign, Pkdcc, Pmm2, pn, Pou3f3, Pou3f4, Ppt1, pr, Prrc2b, Prrx1, Prtg, Psph, Ptcra, Rara, Rarb, Rarg,
Rogdi, Rpgrip1l, Rpl38, Rps6ka3, Rspo2, Runx3, S1pr2, Satb2, Schip1, Scube1, Scube3, Sgsh, Sh3pxd2a, sho, Shroom3, Sik3, Sim2, Six1, Smg9, Sos1, Sox11, Sp3, Sp8, Spef2, Ssr2,
Tbx1, Tbx10, Tbx18, Tcf15, Tcf7l2, Tent5a, Tet1, Tfpi, Thra, Thrb, Tmco1, Tmem107, Tmem53, Tnfrsf11b, Trps1, Tshz1, Tub, Twist1, Twsg1, Vax1, Wdr19, Wnt1, Wnt9a, Zeb1, Zfp950,
Zmpste24
